# heroin dependence

Organism: Homo sapiens
Source: Harmonizome dataset GAD Gene-Disease Associations
Set type: disease
Association: gene-disease associations curated from genetic association studies
Measurement: genetic association by data aggregation from genome-wide association and other genetic association studies

An opiate dependence that involves the continued use of heroin despite problems related to use of the substance. (Human Disease Ontology, DOID_9976)

Genes (27):
SLC6A4 BDNF HTR3B OPRM1 ABCB1 RIMS2 PDYN HTR2A CRY1 SLC6A3 MC2R NR4A2 OPRD1 MAOA XIRP2 DRD4 DRD2 TPH2 GRM8 DRD1 GAL OPRK1 COMT STYXL2 CSNK1E
TPH1 GRM6
